Kinase: MAP3K2 (mitogen-activated protein kinase kinase kinase 2)
Organism: Homo sapiens
Source: KEA3, HIPPIE library
Content: binding partners from HIPPIE

Interacting proteins (48):
AXIN1, AXIN2, BIRC2, BTRC, CBY1, CTNNB1, FLNA, GSK3B, HSP90AA1, HSP90AB1, IKBKG, MAP2K3, MAP2K4, MAP2K5, MAP2K6, MAP2K7, MAP3K2, MAP3K3, MAP3K5, MAPK7, MAPK8, NEDD4, NEDD4L, NFKBIA, PAK1,
PIBF1, PKM, PKN2, PRKCD, RAB3IP, SFN, SH2D2A, SMYD3, SRC, STAMBP, STK38, STUB1, STX3, TRAF7, TRIM25, USP2, WNK1, XIAP, YWHAB, YWHAG, YWHAH, YWHAQ, YWHAZ
